toxic pneumonitis
Rattus norvegicus, Rat Genome Database disease ontology annotations

A pneumonia that is an acute inflammation of the lungs induced by inhalation of metal fumes or toxic gases and vapors. It is a sentinel health event (occupational) associated with exposure to ammonia (refrigeration, fertilizer, and oil refining industries), chlorine (alkali and bleach industries), nitrogen oxides (silo fillers, arc welders, and nitric acid industry), sulfur dioxide (paper, refrigeration, and oil refining industries), cadmium (processors and cadmium smelters), trimellitic anhydride (plastics and organic chemical synthesis), and vanadium pentoxide (boilermakers). The two types of pulmonary agents are central and peripheral. Central pulmonary agents, for example, ammonia, are water soluble irritants that injure the upper airways. Peripheral pulmonary agents, for example, phosgene, NOx, and PFIB, are slightly water soluble irritants that injure the alveolar-capillary membranes. Chlorine has both central and peripheral effects.

Identifier: DOID:551
Synonyms: acute chemical fume pulmonary edema; acute chemical pulmonary edema
Parent terms: is a pneumonia
Evidence codes: IEP expression pattern; IGI genetic interaction; IMP mutant phenotype

Genes annotated directly (12):
- Ccl2 (C-C motif chemokine ligand 2): treatment, IGI PMID:31295064
- Ccl5 (C-C motif chemokine ligand 5): treatment, IGI PMID:31295064
- Cx3cl1 (C-X3-C motif chemokine ligand 1): treatment, IGI PMID:31295064
- Cxcl1 (C-X-C motif chemokine ligand 1): treatment, IGI PMID:31295064
- Cxcl2 (C-X-C motif chemokine ligand 2): treatment, IEP PMID:17496165; IGI PMID:31295064
- Cxcl3 (C-X-C motif chemokine ligand 3): treatment, IEP PMID:17496165; IGI PMID:31295064
- Cxcr2 (C-X-C motif chemokine receptor 2): treatment, IMP PMID:17496165
- Il10 (interleukin 10): treatment, IGI PMID:31295064
- Il6 (interleukin 6): treatment, IGI PMID:31295064
- Selp (selectin P): treatment, IGI PMID:31295064
- Tnf (tumor necrosis factor): treatment, IGI PMID:31295064
- Vcam1 (vascular cell adhesion molecule 1): treatment, IGI PMID:31295064
